Transcription factor: Kr (Kruppel)
Species: Drosophila melanogaster
Database: TFLink, small- and large-scale evidence

Targets (195):
Kank, Dup99B, cnc, brk, tll, east-RB, gprs, ph-d-RB, sprt, dikar, CG14427, Ubx, Csp, zen, ftz, retn, amn, abd-A, mRpL48, CG8773, ko, Mgstl, Cortactin, CG8654, btl,
RanGAP, CG42680, CG31875-RA, pho, CG10802, CG12974, Cyp1, HDAC4, Tollo, Gpat4, SecS, Coq7, CG42763-RA, toc-RF, CG13713, hydra, bnk, CG31522-RD, BcDNA.GH05095, kni, akirin, hry, kis-RA, salm, ArfGAP1,
Mgstl-RA, jing, psidin, MESR3, shn-RC, sim, CG5273, Ac78C, Hs2st, en, CG6424, hb, nesd, Inx2, CG12420, l(3)neo38, Psa, sala, Ndf, Ubc10, CG31606-RB, eve, Sgsh, CG11068, wech,
Vinc, PIG-L, CG15429, CG11018, mas, east, flr, SoYb, CG30403, CG14502, CG43725, olf413, homer-RB, CG16813, CG1958, Chrac-16, Hmt4-20, CG11523, ind, Nek2, CG2162, uif, CG31522, heph, vnd,
kra, CkIalpha, CG15480, HIP, Rgl, wake, HIP-R, Psa-RA, CG1504, Psc, veil, bard, CG15728, HmgD, kuk, sisA, kuk-RB, sc, cin, bip2-RA, zfh2, Ac78C-RA, Acer, myo, vex,
nab, Ufm1, tutl, CG5004, yki, Ran, CG17207, hydra-RC, bnb, PIG-K, sbb, kis-RC, pzg, CG42763, shn, CG15382, BNIP3, Alk, toc, CG10249-RJ, ph-d, fs(1)h, milt, Psa-RC, SdhAL,
siz, Pepck2, ZnT63C, CG31875, qsm, CG11551-RA, Ir68a, Dys, CG10222, CAH7, CG30015, CG31606, BobA, IFT46, tld, Liprin-alpha, mav, pnr, CG2201, Crk, CG5888, gt, ey, kis, SP1173,
CG12986, wntD, homer, CG16815, 14-3-3zeta, Drak, CG10804, Scsalpha2, CG30403-RB, CG33941, Pten, hydra-RB, Taf13, CG43394, CG5194, AnxB9, CG42376, CG15625, HDAC4-RB, Taf3
